Organism: Homo sapiens
Source: Harmonizome dataset TISSUES Text-mining Tissue Protein Expression Evidence Scores
Set type: tissue
Association: protein-tissue associations from automated text-mining of biomedical literature
Measurement: association by text-mining

Genes (533):
OPN4, POU4F2, ATOH7, POU4F1, BDNF, CNTF, THY1, TECTA, EFNA2, CASP3, EPHB1, POU4F3, NTF4, OPTN, OPA1, EFNA5, RHO, NGF, MYOC, GFAP, GAP43, OCM2, OCM, ISL1, ZIC2,
BAX, TMEM126A, NTF3, RBPMS, EPHA3, ISL2, DNTT, PAX6, SRBD1, ROBO2, NTN1, RTN4, DSCAM, VAX2, EPHB2, AIF1, MOG, GDNF, OPA3, EPHB3, NGFR, AKT1, SLC1A3, JUN, EFNB2,
SHH, TSPO, NEFH, FOS, REEP6, NEFM, CRX, FGF2, RTN4R, SNX11, MAG, SIGMAR1, CALB1, SEMA3A, CALB2, TAMALIN, CDH2, BCL2L1, SACS, OMG, RCVRN, EPHA4, ADCYAP1, KCNC2, LINGO1,
DOCK3, PVALB, GPNMB, ANXA5, OLFM1, SNCG, GEM, TSHZ2, MAP2, EFNB1, SEMA3D, CHAT, EDA, VSX2, GJD2, SEMA3E, OPN1SW, EPHA5, ASB10, NDP, CHRNA4, MBP, RAX, CTBP2, PLXNA1,
SLC24A1, OPN1MW2, NRCAM, OPN1MW, SPRR1A, NRN1, CNTN2, CRYBB2, PRPH2, SUCNR1, FOXN4, TFAP2D, CAST, LYPD2, SYP, NES, GNAT1, AADAT, AFAP1, ROCK2, MAP1B, PSIP1, BARHL2, RBFOX3, GLUL,
NUFIP2, NMNAT1, CRY2, DTNA, WDR36, STAT3, CDH6, SOD2, ATF3, TXN2, CASP9, INA, P2RX7, ZBED4, PPP1R13B, ONECUT2, FGF1, CPNE8, AIFM1, MFN2, CRY1, VSX1, MAP3K5, NEUROG2, NGEF,
HMOX1, CASP8, SNAP25, GRIN2B, NRP1, MFN1, NRL, GRIA2, WFS1, RICTOR, EIF4G2, SEMA5A, TAC1, LAMA2, MAPT, PLEKHB1, KCNC1, GLB1, CYP26C1, GDF5, PAX2, FOXD2, NCAM1, RFTN1, IGF1,
NGB, NEUROD1, FEM1C, RPE65, OTX2, MAP4, GRIA4, H3-4, OPTC, CYCS, GNAT2, TNFRSF19, DYNLL2, RABL2A, CEND1, RABL2B, CDK5, RIT2, PCDH11Y, NEO1, ADCY8, PTEN, AQP4, DAO, DISP3,
TXNIP, MAPK8, SOCS3, PCDH11X, ATG4B, EIF2AK3, CREB1, SEMA3C, PSMB5, KYAT1, CRYBB3, HS6ST1, VEGFA, ADCY1, DNM1L, CRYGS, CALM2, CLCF1, SLC17A7, CNTN1, TNR, RBPMS2, SDK2, PSME3, ACADM,
TP53, ROBO1, KYAT3, RLBP1, EPOR, CALM3, CALM1, TNC, SYNRG, NEFL, BIRC6, BCL2L11, PLXNA3, NEUROD4, ROCK1, NOTCH1, SLC1A2, GRIN2A, HS6ST3, TYR, HSPA1A, EDN1, MMP9, SEMA5B, ACTB,
NFE2L2, SIX3, DLG4, BEX1, IMPG1, TRPC6, JAKMIP1, SLC1A7, SH3PXD2B, CASP2, CAMK2A, SRR, TNF, NARF, STMN4, DCC, ASCL1, ACTG1, CNR1, TAF1L, PRKRA, SCN2A, TUBA1A, PDZRN3, OPN3,
TXN, PTPN11, SCN8A, TBX5, NUPR1, TFAM, FZD4, PANX1, PLXNA4, SIRT1, CACNA1F, ROCK1P1, GPHN, FREM3, JAK2, ACKR1, ADORA1, CABP5, DKK1, PTPRD, NLGN2, SLC1A1, GNA14, SHC3, MTOR,
PTPN12, PYDC1, AANAT, FOXG1, PDE6B, CHAC1, HSPA4, SYN1, NMNAT3, RIPK3, GRIA1, CRTC3, BCLAF1, LHX2, GRIN3A, RDH5, TNS1, PTF1A, CHRNA6, ADAMTS10, NLRP1, SCRT1, KCNJ10, SPINK2, DSCAML1,
DDIT3, SLC17A6, TH, NOS1, OLFM2, CPEB3, APAF1, GABBR1, CCT3, PCSK2, POLR2G, EFNA3, SST, C1QB, KEAP1, XPOT, VRK2, TNFRSF1A, ENO2, TSPAN10, PARG, ROBO3, RASSF3, CRYBA1, CNGA3,
EDEM1, SDK1, PLXNB3, PARL, TRPV1, EI24, GADD45B, KCNA1, CDH9, ALCAM, CORO1B, CNIH2, SIX6, COX8A, SARM1, RBP3, EDN2, GDF11, RAB8A, KLF10, GAPDH, UNC5B, ERC2, NCAN, MRAP,
ESRRB, FGFR1, CDK10, RBMS1, PROX1, ADNP, ATG5, COCH, TSPAN12, RIPK1, FLOT2, ACHE, EFNB3, HCN4, PNMA2, FDFT1, BHLHE23, NLRP3, RAB12, PTPRZ1, KCNA6, VAX1, LMTK2, EPHA7, CD44,
TAF1, NOS3, CYP26A1, PRNP, GPC6, SPG7, DNAAF10, DES, SOX14, MT1B, PMM1, PRDX6, SLC24A4, HSF2, FBXO11, PLXNB1, STX1A, RGMA, CHRNB2, PTCH1, TNPO1, C1QC, ITGAV, GRIN1, DGKQ,
RAC3, TYRP1, FGFR2, TIMM8A, RAC1, H3-7, MAPK1, MSMO1, GAD2, H3-3B, H3-3A, HSF1, BNIP3, RACK1, CFAP410, OPN5, NDUFA1, IRX5, NFASC, TMEM11, FGF9, RGR, GPM6A, BMP4, TUB,
SDF4, FREM2, GRM2, CAPN2, AQP12A, PCDH17, FAM131C, SNW1, SEMA6D, SP8, GRM1, CRYAB, CASP6, CDH4, C1S, CPE, GJA1, FCGRT, RGS7BP, MECOM, HDAC3, HSPA8, MAPK3, PIP5K1C, LRP2,
FBXO42, NOG, SLC24A3, FREM1, IL6, RESP18, NBAS, SLCO6A1, GRIA3, MLEC, PEBP4, GMDS, CCN1, MATN3, MSTO1, FZR1, NRG1, MARCHF7, BOK, KCNH5, CCK, XIAP, PTGFR, SEMA4D, FN1,
STK24, CARD17P, FGFR4, FGF8, COL9A3, LIMK1, FBXO5, CLN3, CDC42, CNTN4, FUCA2, GJC1, DNASE1, STMN2, AQP7, PLAU, DPYSL2, NRXN3, BAD, MYO6, BBC3, LUM, CRYGD, GCH1, ATF4,
CFH, CAMK2G, AQP9, SLC8A1, MKI67, MGP, LCN2, PARP1

Gene list: retinal ganglion cell
Cells of the innermost nuclear layer of the retina, the ganglion cell layer, which project axons through the optic nerve to the brain. They are quite variable in size and in the shapes of their dendritic arbors, which are generally confined to the inner plexiform layer. (BRENDA Tissue and Enzyme Source Ontology, BTO_0001800)
